Organism: Homo sapiens
Source: Harmonizome dataset Pathway Commons Protein-Protein Interactions
Set type: interacting protein
Association: protein-protein associations from low-throughput or high-throughput protein-protein interaction data
Measurement: association by data aggregation

Genes (50):
B3GNT2, B3GNT3, B3GNT4, B3GNT5, B3GNT6, B3GNT7, B3GNT8, B3GNT9, B4GALT5, B4GALT6, C1GALT1, C1GALT1C1, GALNT1, GALNT10, GALNT11, GALNT12, GALNT13, GALNT14, GALNT15, GALNT16, GALNT17, GALNT18, GALNT2, GALNT3, GALNT4,
GALNT5, GALNT6, GALNT7, GALNT8, GALNT9, GALNTL5, GALNTL6, GCNT1, GCNT2P1, GCNT3, GCNT4, GCNT7, IGBP1, LGALS1, MSLN, QTGAL, ST3GAL1, ST3GAL2, ST3GAL3, ST3GAL4, ST6GAL1, ST6GALNAC2, ST6GALNAC3, ST6GALNAC4, UBC

Gene set: MUC16
mucin 16, cell surface associated.  (NCBI Entrez Gene Database, 94025)
Link: http://www.ncbi.nlm.nih.gov/gene/94025
